Organism: Homo sapiens
Source: TFLink, small- and large-scale evidence (part 2 of 4)

Targets, continued:
AASDH, FGD4, SBF2, DMXL1, ZNF506, PTPRK, SLC38A6, CBR4, MRPL24, ATP6V1C1, MS4A6A, C3orf85, HINFP, TBX1, IDNK, TEFM, PABIR2, PMM2, HYAL2, SPDYC, TOR1B, FXYD3, RNASEH1, XPNPEP3, CAMKK2,
GPSM2, NFATC1, FHOD1, ZNF91, DENND6A, RC3H1, GTF2H4, CAPN15, ZNF276, GOLGB1, SQOR, RFXAP, NTPCR, PSME2, CTSK, LRP1B, LYRM4, TPT1, ZNF784, DNAH2, METTL14, MACROD2, CLEC7A, FAM216B, SIN3B,
NCOA3, CMTM4, KCNAB3, C1QA, SMO, PSMC4, NT5C3A, DHRS1, PRDX2, HERC6, GPR35, B3GNT7, MCRIP2, DESI1, CUX2, ETS2, KLHL41, MIGA1, NFIA, SYCE1L, POU3F3, ATP5MF-PTCD1, FCMR, CALR, GDI1,
SORL1, P3H1, AQP5, SDF2, CITED2, OPN3, LRPPRC, AHI1, NIT1, XAB2, SERPINB10, ZC3H6, PTPN13, TPP2, PLAUR, MYO7B, RGS11, TMUB2, NECAP1, LPAR3, LRRC46, TMEM134, MPST, STAMBPL1, B4GALT5,
GDF15, FAM219A, IRAK3, SH3BP1, ORC5, KSR2, XPO1, ZC3H7B, TRAT1, NOP16, SARNP, YOD1, CCT4, BATF, KHSRP, RPN2, DPH6, PTPN6, HOXA6, LDB2, MAGIX, STOML1, DAPK3, MOB1A, BOLA1,
PLEKHO1, ZYX, PRPF39, RPL26L1, CDC73, RGP1, KIAA0930, PDE6D, EAF1, BMERB1, PRKCG, UNC50, SERPIND1, CABLES2, PCNT, NFYA, ABCA1, HDAC3, BCAS4, SYNC, GAS6, KANK3, MAF1, KCNH3, TEX28,
CEP83, RFX4, C1orf50, TLR5, CCDC121, FAM161A, MMP25, MILR1, KRTAP5-8, ADRA1A, CNPY4, NCMAP, ZNF518B, ELAC1, RASSF4, NDUFB4, SCAI, CPAP, ZNF707, MZB1, VWA3B, P2RY12, RBL1, ZNF644, GDF5,
ITFG2, NR6A1, LILRA2, ZNF23, NHERF1, MPC1, RDH11, MEGF6, ZNF219, TRPC3, NLRP1, REEP2, GNA11, DGCR6L, UPK2, PKIB, RAB9A, SMAD4, ZC3HAV1L, MTG1, SLC9A6, GNG10, OR7C1, MICB, GNL3,
STIM2, BTNL9, DUS2, RNASE13, RNF150, RBM10, SERGEF, PFDN6, RNASE6, GCLC, ACAP2, TMEM86A, PNKP, CCZ1B, HHAT, FAM3D, COPS2, GLDC, CHST7, RAD1, STIMATE-MUSTN1, GON7, DRC8, DYDC1, RAB28,
LTK, SEL1L3, RHOB, LEPR, KGD4, ZFP14, KDM2B, PRKAR1B, GTF2A2, GPR68, PDGFRB, LRRC4, CLEC4D, CIP2A, ZNF510, RRAGC, FTH1, ZNF461, MCRS1, SCMH1, MAD1L1, SEC16A, ZNF354B, LRRC74B, CBX8,
AAGAB, SLC29A1, ERGIC1, TMEM222, AP1B1, RPA3, LZTS2, GPR21, NDUFB9, NSD3, CFAP43, FUNDC2, VAMP5, NR2F6, RIDA, GALNT18, TBCD, ASB4, TRPT1, PLA2G15, PRPS1, KCNK5, FIP1L1, NDUFB3, LAX1,
UHMK1, CLN3, CLIC5, BHMT2, TCHP, RPL26, FOXJ2, CCNO, ADCK2, VTCN1, BCS1L, ZNF280A, NOVA1, LENG1, ARLN, PSMA4, CTDSP1, TBCCD1, OTULINL, CARD16, ZNF282, DEF8, CERS5, YPEL1, DBR1,
ZBTB42, TDRD10, PICALM, DHRS9, PPHLN1, ANAPC5, DDX39B, CFAP210, NME9, DLC1, ZFP91, ARMCX4, E2F2, CMIP, KLF1, GINS4, DNAJB12, RFX5, SNX12, ADORA2A, PBXIP1, DENR, PXDN, MS4A3, S100B,
SZT2, DHX15, MAN2A2, TRAV30, EBF3, MB, ANO10, GJC2, ZNF680, CIAO2B, SP5, OR5M9, CCDC144A, CYSTM1, TRAV18, CDK5RAP1, CHTF8, ADIPOR2, DDRGK1, DRP2, LECT2, GPA33, TRMT2A, FAM149A, PCSK4,
ZBTB21, IGSF3, HOXA3, ASPM, RAB11FIP5, DDX24, FBXO48, DLL1, SSH2, NUGGC, PSMD6, ASL, SLCO4A1, CEP89, DNAJB5, TRAJ53, ABCA2, PPP4R3A, ELAPOR1, BAZ2B, FARP1, TPGS1, PIGT, LRP8, PLAA,
POLR2E, RFTN1, UBE2D4, ZNF747, TMPPE, SLC35D1, ARG2, NFKBIE, MTA2, ARL8B, SYTL1, TBC1D1, COMMD7, UQCC5, ARMCX5, ZNF317, CELF3, GHRL, SHROOM1, SHANK3, CCDC71L, MPHOSPH9, PDE4DIP, RSL1D1, MED12L,
NCLN, KIF27, NPC1, TUBA4A, CRIPT, TMT1A, PLCH2, TNFRSF13C, PPIL6, DNAAF6, CDC123, LACC1, IPO4, RD3, GLB1L, SYN1, NOL11, SMUG1, RNF212, PRXL2C, TSC22D4, NDUFAF8, RNASEH2B, TCF7L2, FSCN3,
PSMD10, P4HA2, CENPW, PHRF1, CABP4, CCER2, LRFN3, ATP1A3, ZNF321P, ANKFN1, STIM1, ALDH1B1, DPY19L1, SPATC1, PSMB4, NACA, PDP1, ITGB4, CBX1, MATCAP1, DAXX, CRADD, P2RY8, METTL1, TIRAP,
HIKESHI, PEBP1, USP40, TMEM214, RSBN1L, H2AC12, RECK, ERP44, RO60, GIPC1, PRADC1, CFAP99, SECISBP2, JAG1, TEX10, MIPEP, TRIM14, PITPNM2, RINT1, WWC3, TRAJ57, LRFN2, CYB5D1, LTB4R2, BTG1,
GPR146, RAB7B, PSMG2, C1orf122, BABAM2, GATA1, PRR14, PPEF1, TRIM26, NBPF26, NISCH, STRIP1, SEH1L, CNTRL, ZNF225, UBALD2, HCN2, MICAL2, UST, ZNF888, ZDHHC1, BCLAF1, ERICH1, CD74, FANCM,
IGSF11, MANBA, CUL5, FN1, THADA, AP3D1, QSOX1, IKBKG, ADAM33, RIC1, FBN2, JAGN1, ARMC9, TMBIM6, TRIM7, RGS10, GCSAML, LATS2, MTRNR2L1, SIM1, SSPN, HNRNPA2B1, C8orf33, SOD1, CPB2,
PDLIM7, PLEKHG4, B4GAT1, PHF21B, KCNB1, GTPBP2, BBS5, PIM3, TSPAN32, SLC2A2, NECTIN3, C18orf21, ZNF773, WWTR1, POFUT3, PRRC1, EIF3L, RASAL2, ING2, ZNF433, MED18, THEM4, KCNC3, PMP22, ZFPM1,
MYC, ARHGAP20, NPPB, ARHGAP18, CTSD, ALDH3A1, OGT, TRIM38, PKP3, TERT, ELOVL5, CSF2RA, PPCDC, SMARCB1, EVPL, VSIG10, ADAM22, VNN2, QRSL1, RPL35A, GALT, TTC3, PIGA, PGP, SLC2A4RG,
BAG3, PARP15, RND2, PDIA3, NOP14, ADAMTS17, ARPC2, PI4K2B, RPS29, GNAT2, EIF4H, GPC3, MEX3D, CDK16, STARD9, ECSIT, ZNF396, WWP2, METTL2B, HECA, ADI1, ING3, PSMD5, TVP23B, ZMPSTE24,
CLDND1, MARCKS, LDHD, VGLL4, TSG101, SOWAHA, C11orf97, GLIPR1, RCCD1, ZSWIM1, DTX3, RNF8, PCDHB9, RRP36, FZD2, UBAC2, RFC2, SLC16A9, SUPT16H, GSTM4, RUNX1T1, ZSWIM9, SCLY, EBF2, PRR4,
ICAM1, DMKN, ZNF491, NAA60, CAPN12, SNCG, KIAA0319L, ACVRL1, FNBP4, SNX15, ANKMY2, ISY1, CTSH, B9D1, NIPA2, C17orf113, GLT8D2, SCD, JPH1, LAMP5, GOT1, TRGV9, SLC60A2, SOHLH2, IL18RAP,
GCDH, SLC44A1, TIFAB, FAF1, ERG, MAOA, FBXO39, NAA16, LRP2BP, PTP4A1, ST20, NRP2, DNAJC30, SLF1, CAPN10, KICS2, TP53, RUFY2, SLC25A42, NAPSA, NOPCHAP1, NDUFB11, MYBL1, SOX12, SCRT2,
KDELR2, CMTM6, LCE3A, CD36, PGM3, TRGV3, MTMR12, AMBRA1, METRN, ATG16L1, ACLY, ASAH1, C19orf38, CPT1A, MTRF1, ARHGAP29, C9orf72, SSU72, CPSF2, SRXN1, KRT85, BMP6, LIPT2, HACL2, CCHCR1,
PTPN21, HSPA12A, CXCR4, AP5Z1, ZNF823, NDN, CPA3, SIX1, ANKRD34B, DDHD2, DNAJC6, NPM1, GXYLT2, MAN1A2, CNST, TRAV36DV7, TRAJ25, TMEM250, TBL1XR1, AKAP8, DNAH6, RASSF5, CFL2, ALKBH6, MST1R,
FOXP4, CDH10, PARP9, HTR1A, LRRC70, IGSF9, ZNF730, LPIN3, H2BC12, KCNA5, PCP4, PEX19, TDRD3, LGI4, ACTR3, RNF122, TRBV7-3, HJURP, RARS1, NKX3-1, PLBD2, DFFA, ZFYVE1, KLRC4-KLRK1, GRB10,
DENND5A, SPATC1L, USP51, SLC25A20, SRSF3, CPEB2, EZH2, CARD10, CORO6, BCL10, GARS1, RMP64, ZNF511, TTBK2, ARL4A, PRKD3, LRBA, TRAV24, HOXD13, LILRB4, POLR3G, MSX1, PDZD7, CAV2, LEMD1,
SLC75A1, TSNARE1, CENPV, FBXL14, ZNF559, TRAV14DV4, FKBP11, RPP25L, CNOT3, TEX38, UBE3D, ZNF638, AK7, VWF, EDIL3, PKN3, PTPN7, MBD2, ZNF8, ZIC2, DAOA, GGN, EPAS1, NAIF1, TCIRG1,
APELA, AP3M1, STK11IP, EIF2S3, TAS2R14, EPHX2, CD200R1, MSH3, EHBP1L1, KLRC2, PYCR3, PLAC8, OAT, ELF2, DAZAP2, KMT2C, ZBTB33, UMODL1, PCGF3, OR2L3, GRIN3B, SAMD10, NLE1, CCDC120, DDB2,
SLC2A5, MXRA8, MGRN1, PLEKHA2, SKIDA1, LAT, POMGNT1, ERVFRD-1, ODAD1, VAMP3, NUB1, SLC1A5, PVRIG, PPIB, RAVER1, GPR107, TRGJP1, KIF23, IFI44L, ZNF207, ZBTB22, CFAP251, GPR34, SLC34A2, CCDC144NL,
SPATS2L, OLAH, SRP14, MRC2, STMN1, ANKRD13D, PLXDC1, TMX4, ARID2, YIPF6, MET, TNFRSF1A, HMCES, DENND4C, NANOS3, MED15, SEC14L1, PKDCC, SMIM43, PMPCB, FCRL4, NUCLEOLIN, IL23A, CALM3, MAP3K6,
CDS2, MRPS34, TBP, CSRNP1, EIF2B3, CFH, ZNF570, DAPK1, PDE2A, WSB1, DNASE1L3, MYL11, NRROS, ZNF155, TMEM154, USP32, DDX18, UTP11, FARS2, RALBP1, ANKRD28, RCBTB1, AKR1C1, CCT7, ANXA3,
KLHL29, MYO9B, SGK3, EIF1B, HSPA13, ZFHX2, THSD8, SNRNP48, PRICKLE1, ANKS1A, EPHA2, PLA2G6, TMED3, ISOC2, ZNF468, PGD, CMA1, CCNA1, SQLE, LRRC23, SH3BP2, ARF3, BMAL2, DMTN, AGAP1,
LINC03043, CEACAM3, GSC, GALNT10, MALSU1, ZCWPW2, SLC39A9, CEP43, PRKAG1, MAGOH, MINDY4, CDC20B, FASTKD4, MRPS16, EHD2, STRN3, URM1, MDM2, TGM5, GPR101, ZNF726, OSR2, PLCD3, OAZ1, NUDCD2,
PUS1, AKT1S1, SGPL1, AIDA, EGFR, SPAG6, TACC1, IBTK, VAX2, SLC41A2, ASTN2, KRT5, ARL17A, RAET1G, RAB14, ULK4, SLC17A7, KLLN, LTN1, RGS2, GRAP2, TEP1, SHF, FANCG, MNX1,
PHTF1, RTEL1-TNFRSF6B, EMID1, SLCO2A1, DNAJC13, ATP5ME, CLTA, GLYATL1, GPX2, SIK3, ETAA1, ZNF273, TOGARAM2, FCRL6, CDC5L, SORBS3, POLR1B, TRIR, LRP2, TRADD, DBNDD2, WDR41, RNASEK-C17orf49, ZSCAN29, DYNC1I2,
GNE, UPK3BL1, DGKE, R3HDM4, GPATCH11, TYRO3, IGFBP2, KCTD5, CLCN7, PCCA, IGFBP5, SRP19, PRLR, DUSP12, NIM1K, APOLD1, SPIN1, THEM6, SLC2A9, TRAV12-3, GK5, CCDC90B, ZNF837, UBE4A, NBN,
STYXL1, FAM217B, CEP120, GPBAR1, AMIGO2, MAN1A1, SH2B2, BHLHE41, SATB1, ICMT, FAM169A, ZNF286A, UBE2G1, APBB1, LTBR, TICAM1, OSCP1, DYNC2I2, NME6, ZDHHC4, TMEM181, CLTB, PRMT2, NSRP1, DNAJC7,
LRRK2, JRK, KANK1, HDAC11, DET1, C1QBP, CCZ1, RBM12, SLFN5, TMEM117, AP1G1, HARBI1, NEXMIF, MAS1, GBX1, ENDOV, TIMMDC1, UROD, SGTB, DTNA, GTF3C6, PIGS, MYO18B, NRXN3, NASP,
DNAI4, ZNF184, LAPTM5, IGLV7-43, SRSF4, CLPX, ZDHHC9, PRDX4, ANKRD22, ZNF771, FYB2, MAPRE3, U2AF2, EFNB2, MREG, INTS2, TRAK2, USP9X, ABI1, ANKZF1, DHX33, COMT, UBAC1, DNAJC25, SCML1,
BAMBI, CLDN22, TBKBP1, WDR45, MRPL2, GPRIN3, IGKV2D-30, CCDC7, KLHL5, CSGALNACT2, KXD1, CD84, ABCA12, SPAG7, SUN5, TSPAN4, FAM117A, NR2C2AP, OSBPL6, SKI, VPS4A, HMOX2, PHTF2, ATP5PD, ARSF,
ZBTB32, RTP3, ABHD15, DHDH, KLHDC2, ZCCHC2, CHAMP1, SEPTIN9, URGCP-MRPS24, MARCHF2, ARMC3, ZNF70, PECR, C11orf16, DNASE1, ZNF197, TACR1, LZTS1, IL11RA, CTNNBIP1, CROCC, FAM89B, ZNF230, TRAJ10, GCC2,
ARMC1, STOX2, SLC16A6, NID1, ZRANB3, ATXN2L, ZNF706, MRPS11, PIGH, BPGM, DAD1, TSPAN5, TWNK, IGKV1-27, UQCC4, PPP1R13B, KIR3DL2, MAPK8, TUBB4B, TMEM237, HPX, SURF4, MS4A15, KIF26A, TARBP1,
BCKDK, TRMU, PADI1, KIRREL1, PAPOLG, TTC39A, NCKAP1L, WDR73, EID3, APOBEC3C, IL1RAP, CCND1, THNSL1, GLMP, DGKD, MIER2, NUDT16, TMEM59L, GFOD1, HADH, SLC24A4, DDX25, GARIN5A, SACK1G, HNRNPM,
IRS1, BAG6, CNTN1, KHDRBS2, H6PD, ARHGAP23, ABHD3, H1-10, MID1, CD99, SCN4B, YEATS4, PNRC1, HDHD3, PIEZO2, ESRP1, LIPG, BPNT2, CREBL2, C2orf76, IFI30, TMEM59, GNB1, OARD1, KEAP1,
ZNF200, RHOG, BTBD1, REST, PPP1R12A, FCGR1BP, INKA1, ZNF678, METTL4, ATP5F1C, DSTN, ZNF285, MARCHF10, ARHGAP33, PINK1, NT5E, TIMM22, SLC16A2, SLC7A11, MAST1, SNX30, ARIH1, MCL1, GSK3B, FAM13B,
DDX42, YWHAQ, OPRL1, KDM4D, PARVB, RBMS2, CPSF7, PRRT4, OSBPL2, ANKRD18B, CLDN23, CPEB3, PKNOX1, PCBP4, POLR2K, PRSS12, NUDT13, QARS1, GNS, NAT1, TMEM123, ZNF432, DGUOK, BBS12, ZNF674,
TRERF1, SCUBE2, ZNF512B, PDZD11, MNT, HSPA1B, MXRA7, ARPC1B, EID1, CFAP299, FXR2, BMP7, LINC02693, AIRIM, ZC3HAV1, CALM2, DPP8, PDLIM5, ANGPT1, EI24, TMEM150A, TMEM14A, RAD17, MAP3K7CL, EDC3,
PDHX, NRG2, COQ6, EEF2K, DLGAP5, CCT2, UFSP2, PTGR1, PSMA3, CTTNBP2NL, ISCA1, THAP10, KCNMB3, RNPC3, VILL, OR5B21, GINS3, AKT1, NMI, PMEPA1, ASAH2B, NIPSNAP3A, UBE2M, FAM50B, LAMTOR2,
XPO4, EIF4EBP2, MATN4, PTGER2, GPRC5A, URB1, WDR89, TUBG2, IGLJ5, KMT5A, ENPP5, CNOT1, MIDN, POLR1H, TBCC, DEFB1, KIFC2, TRAPPC4, HIGD2A, MAU2, ACIN1, SAMD4B, C8orf58, TRNT1, SLC20A1,
WDR46, MEIG1, ASIC1, CLMP, AKIRIN1, CDK8, SMIM30, SLA2, EXTL3, VCF2, TSSK4, C11orf91, RNF25, TBR1, ZNF417, AANAT, DPM1, STRN, TOB1, CBX7, RGS14, NEUROD1, RALA, TNNT1, UBN2,
DBP, PRKCB, FAM117B, SUSD4, MACIR, SF3B5, SLC2A8, POLDIP2, PYURF, HIBADH, POLR2A, DHX38, CTBP1, PRC1, ATG4D, CNP, TRBJ2-2, NKRF, APOM, LHFPL6, C11orf98, COX6B1, SPEG, UCHL1, CASKIN2,
DDX31, ZC3H13, SULF2, PRXL2B, PALS1, ATP6V1A, FAM187A, AGK, PRR29, ELOVL7, CIART, WDR37, LUC7L2, TMEM184C, SPSB2, CACNA1D, CEP19, CSNK1A1, DSCAML1, SLC19A2, PRR27, PHLDA2, ARL4D, AVP, SERPING1,
CPSF3, UXT, HAMP, PNPLA4, RIPK4, PIP4K2A, QTGAL, C14orf39, ZNF441, NIPAL3, SNX4, CHCHD3, MYBPC2, SLC25A37, TRBC2, NIPAL2, PIGO, MAPK13, PLEKHG3, POLR3K, LSM5, SCRN3, RDX, DEPTOR, TRBV25-1,
MC5R, RHNO1, CNGB1, IFT54, TNRC6A, TPX2, LMTK3, TMEM170A, MARCHF9, KIR2DL4, NTNG2, URB2, LCMT1, CLINT1, INTS7, UQCC1, RAB19, C14orf119, PAX8, PDPK1, CCDC167, TMIE, TBC1D31, CSNK1D, CENPE,
POLR3F, ZNF880, HIVEP3, SMYD2, CD44, ETV5, DESI2, TSPAN15, GARIN3, RPS3, WFDC3, FBXL6, C22orf15, TARDBP, LAPTM4A, IMMP1L, MAP2, BRI3BP, DNAJC8, MEGF8, CDK20, CXCR2, SPTA1, MT1H, MSTO1,
ESR1, RGS6, IGF1, PDCD10, MRFAP1, EEA1, TCAIM, G3BP1, SLC40A1, ZBTB9, ADGRG6, CWF19L1, ZNF175, CRACDL, ASH1L, FAM222B, CYRIA, ANPEP, NCK1, VPS72, CD40LG, TOR4A, MRAP, KRT1, CAPN1,
NFKBIZ, BORA, SCN3B, DRC11L, MTMR2, CCNL1, GPX1, SYT14, LRRC49, NCBP2, KLHL6, PNRC2, SFRP4, FAABTP, SAT1, MKRN2, TMED10, EXO5, TMEM11, PTBP3, SAYSD1, RCC1L, SULT2B1, CORO2B, GNGT2,
DOK3, LMAN2L, ARF5, ELMOD3, ZNF526, CCDC107, RAB11B, PARVG, FNDC8, EPS15L1, TBC1D13, IL2RG, ARHGAP12, RALGPS1, CPEB4, ZNF449, UBXN1, UBTD1, CCR2, ANAPC1, COMMD1, UBE2N, FITM1, TRUB1, GSE1,
C8orf76, POM121L2, GUCD1, SH3BGR, E2F4, BATF2, DIS3L2, PPP1R3E, FBXO44, DHX34, RFT1, GRAMD1B, SCCPDH, SUPV3L1, WDR45B, ZSWIM7, IDH2, POLR2M, SETD7, APEX1, RIC8B, NHSL1, OMA1, KCNIP3, SCTR,
PELI2, PCLAF, ERLIN2, ENTPD6, TMOD2, RAB3GAP1, PSMB6, MECR, FBXO4, CCDC14, CLDN2, NAPB, ARMC5, MAPK3, CHRNB1, THAP6, THRAP3, RASL10B, JMJD7, GRXCR2, MTLN, CCDC42, RNGTT, RASL10A, PHF2,
SPAG4, NACC2, TMEM167A, AXIN1, PTPN11, TERF1, PALLD, SCD5, STAG2, LAMTOR4, SLC25A45, KCNJ4, TTBK1, MSMO1, FCHSD2, LBHD1, BST1, KIZ, RIF1, PTTG1, RBPJ, VRK1, COG4, DEF6, FAIM2,
CAMSAP3, ACAD9, CEP295, DDX60L, SRD5A3, NUDT16L1, MANSC1, BIRC2, SIGLEC15, MICU2, RPL37, MTCL2, VPS52, HIGD2B, PPP1R36, TM7SF3, PCDH18, PDGFA, TET1, ZXDC, CRB2, CCDC124, HSD3B7, MCM8, KRTCAP2,
NOLC1, FGL2, GORASP1, CPEB1, ZSCAN31, NXT1, SALL2, PGGT1B, TAF12, HNRNPU, CDKN2D, POC1B, COPE, HACD2, RDH13, C22orf23, AP2S1, TNFRSF4, S1PR2, SUN2, ORC3, MUTYH, ITPRID2, LIN7C, NMRK1,
XYLT2, ALAS1, HEG1, ZNF721, ANKRD20A4P, UBE2E2, GRID2IP, SNX22, WFS1, NBPF1, TMEM138, TTC27, KRT18, GPC2, WASHC2C, PET117, RGL3, TMEM65, HABP4, MRM1, FAH, ERAP1, LSM14B, CNOT7, ATF3,
IST1, ADGRG3, ILRUN, SURF6, SUB1, CCR9, CRYM, ATP2A3, XRN2, USP34, SDCBP, MRPS22, CCDC169, IAH1, GAB2, PNMA1, ZNF445, FBXW5, PGBD2, RBKS, PER1, DHX35, CENPO, CALCB, PRKACA,
GBP4, GRPEL1, NPAS3, BEND3, DLL3, BEGAIN, ISCU, PHC2, SMC4, ULBP1, MED28, MARCHF5, IGFL3, CLECL1, TBC1D10A, COPS6, SELENOM, CLNS1A, LDLRAD4, KPNA4, IMMP2L, ZC3H18, PDAP1, CRYGN, BCR,
UBE2L5, CA8, FBXO30, OCC1, TJP3, CHRM3, SLC29A2, ANKRD49, HMGXB4, ZNF831, KDM4B, IFT74, PRKDC, ANXA6, GLYCTK, ATP5F1E, TMEM260, C17orf75, FBXO31, FAM234A, EIF2B1, UFL1, RNF111, SHPRH, TESK1,
FSTL1, WWP1, LMAN1, TUBGCP5, GNA13, MRPL54, NRBF2, RBM48, EEIG2, KRT23, IL2, GJA10, CYP1B1, SUPT7L, NEMP2, RNF10, EMC4, ZNF700, CCT6A, IL17RE, TM2D2, SAXO2, HGH1, KRT80, FIBP,
RPAP3, ACOX3, STT3B, ZNF605, TRBV6-7, ZNF12, MDP1, PTDSS2, ERRFI1, GTPBP10, PRPF3, HNRNPK, FRS3, LONP2, RXRA, KRT13, RNF19A, UBN1, COPS9, PHF23, SRD5A1, HNRNPA0, HYDIN, RASGRP1, MRPS33,
SRSF5, ZNF619, EEF1E1-BLOC1S5, PDCD6, FRAT1, CCDC13, RBM3, PCED1B, CSAG1, FSTL4, MOB1B, AKAP10, HNRNPD, TMEM41B, ADAD2, ZNF787, CRIPAK, DNAJC24, CLBA1, ABCF2, NCAPD3, SLC35A1, CREB3L1, TOM1, ODF2L,
SPN, GOLGA3, HTD2, CA2, SLC5A2, MAP3K2, ERI1, GYS1, AMER1, COQ8B, ZNF664, SAPCD2, ERH, DNAAF10, POLD2, PGS1, FBXO43, IRX5, BTAF1, HMGCR, RETREG2, PHF19, PATL1, ACBD6, RNF40,
WNT10A, MED24, TRIM46, SLX4IP, ZCCHC7, DRG2, ACAP1, ELL3, HGD, USO1, CDR2L, HID1, ZNF318, HERC4, RAD54L2, TRMT61A, HNRNPF, LYSMD3, PTPRG, PLXNA4, MBD3L1, FBXO33, CENPS-CORT, CSNK1E, FAM168A,
BCCIP, PLEKHA7, MIDEAS, PRMT1, ZNF766, RASAL1, BCAT1, DUSP13B, SLC25A12, EFHD2, C6orf136, RCAN1, UGDH, PDCD6IP, SAMHD1, BBIP1, DSE, C2, C11orf68, GGNBP2, PNN, CCDC170, IKZF2, F2RL2, RP2,
PIGX, KLHL36, ZC3HC1, GALNT1, CCDC117, STEAP1, MCU, MCOLN1, TRMT10B, TRRAP, FGF2, RBBP8, FERMT3, RRM2B, FAM204A, UBP1, KHNYN, TMEM208, CFAP20DC, TIGD3, CDCA4, RPS8, PROK2, MBIP, ASXL1,
MARK3, TRA2A, SNUPN, MBNL2, ARHGAP22, RGS1, TM9SF1, SLC52A1, FIGNL2, TMEM191B, MST1, CAMKMT, GOLGA8B, MAJIN, CWC27, SENP8, LTAP1, ITPKA, CCR8, BARHL2, SQSTM1, GJA3, PNPT1, HTT, CCL5,
C19orf53, SMYD5, IQCN, BANP, MAK, CD5, BCL2L11, TIA1, ADAM28, INO80C, PLD1, VASP, MROH7, RNF113A, IFI27L2, ZNF160, LBH, DAPP1, THEMIS, NPAT, MRPL39, BMPR1A, TUFT1, CREG2, EPHB6,
SLC16A14, GOLGA2, ZBTB44, ETV1, TSPAN9, WDR91, IL4R, TBX10, KRABD3, GIMAP7, LCK, SPATA17, FILIP1L, SUSD1, AXL, PLCL2, SEPTIN6, APP, AP1M1, UQCC6, EIF3H, FABP3, CCS, PAAF1, KCNK4,
ATRNL1, SSB, NOXO1, KRABD5, NFKBIL1, TTC6, HHLA2, SACM1L, SUMF2, MUS81, PPFIA3, RSL24D1, SLC26A11, WBP11, TRMT112, BMPR2, GABRB2, TMCO6, TIMP1, RMND5A, STK4, XAF1, DMRT1, GALNT3, FGFR4,
PRMT2IP, NFATC3, IDH3A, FYRD1, HLA-F, VANGL1, TJP2, NTN3, FNBP1L, DNAH17, MDH1, COQ10B, CEP41, ZNF556, ATP5MK, USP31, YJU2B, SESN1, PITPNB, TNNC1, LACTB, NKTR, TMEM179B, DAAM1, DELE1,
TSR1, SLC25A44, ZNF135, ZCRB1, TBX15, TP53INP1, GNB2, ZNF575, CAMK1D, ASMTL, SCN1A, EIF3I, JOSD2, POC1A, RRAGB, KATNIP, CYSLTR2, SH2D3A, TMEM70, ADORA3, VPS53, SDK2, SCO2, RNF26, HUWE1,
SH3RF3, BET1, H2AJ, RAB11FIP4, MISO1, XYLT1, HSPA2, SP2, GTF2B, RPE, TMED4, MRPL41, ACP3, CKS2, ZNF224, ZSCAN2, TSPAN7, FBXO15, CIMIP6, CCDC88B, RNF2, TRAJ28, GREM2, BAG2, NUDT18,
NCOR1, C1D, EPC2, NKAP, PHLDB2, ANKRD18A, KIAA1143, TP53I11, RANBP6, ALDH6A1, LMBR1L, ZNF765, IQCF2, TMTC3, DNAH10, IPO9, UNC5B, PRKAB1, ATP13A4, CLIC4, TMEM102, MRPS18B, ULBP2, RPS12, TPBGL,
PHLPP2, CYC1, BAIAP2, TRIAP1, IRF4, PTGS2, DNTTIP1, PHF7, TBC1D2B, PRKCD, C9orf78, TNKS2, PTPN18, NSD1, PRF1, RABGGTA, IL7, HSD17B14, ASIC3, CRIP1, MRPL3, DGCR8, GMFG, F3, ANK3,
MYO10, SRSF2, NOP56, FAM221B, TUBB2A, SLC12A6, NPW, TNNT2, SKA1, PHGDH, SSR3, ABHD13, HEXIM1, PPP1R3C, MFSD1, NUBP1, GMNN, CALY, GPR158, SUFU, SAP30, ZNF3, ZNF329, NME5, MRPL52,
SH3GL1, SLC39A7, QTMAN, COX7A2, L2HGDH, ZBTB41, RIMS3, TENT5B, MIEF1, MTARC1, GLE1, PRPF40A, GOLGA7B, P2RY11, SMLR1, AP4S1, RAB36, DCUN1D2, KCNH7, TNNC2, ODAD2, ZNF30, ECHDC1, FAHD2A, BBS9,
PMM1, SLC25A14, ZNF782, EPHB3, CHMP4B, COPG2, EPS8, SNX25, PCSK6, RNF170, PIP5KL1, MNS1, CLPTM1, BORCS7, PEX11G, FADS2, GDNF, SDHAF4, PRPF8, ZNF521, CLDN9, TEX264, TRIM13, CACNG6, EFNA3,
PIK3R3, CNIH2, LETMD1, SH3KBP1, TRIM27, LOC102723971, ABHD11, DNAL4, TAB3, SNF8, RFC5, PIGQ, ENO3, TTLL10, CTNNA2, DTWD2, ENDOD1, C2orf68, CRK, ACKR3, RAB40C, ZCCHC14, MED25, ZDHHC15, SH2D6,
CSDE1, HOOK3, DDX49, DNAAF19, SH2D1B, FAM86C1P, HMMR, UBQLN2, MTBP, ZP3, MTMR8, MPO, NME1, TRIM3, NAA50, ACADSB, PUS10, PNMA8A, PRR15L, PELP1, SMIM15, SHISAL2A, TRAJ31, CCL28, PSMC2,
CHEK1, AACS, DMPK, GAST, TEX9, ZNF860, CAPNS1, GPR15, EEF2, CMTM3, TRMT10A, AMPH, GZMA, ZFAT, TXNIP, JOSD1, PSMC3IP, SLC25A53, KLF7, VWCE, PXN, ADGRB2, GOLGA1, MINDY3, CD300LB,
MAGT1, RAB42, GLIS3, ZNF83, DPY30, PRRX1, SRC, GRB7, TMC6, RCN2, TNK2, ZNF775, ITGB7, CCDC137, CIBAR1, TMEM165, PDE6B, WDR12, CEP104, PRRG4, ZNF778, WDR76, F8, ZYG11A, SETD4,
NOMO3, RBM4, CAPRIN2, ACP2, ZNF511-PRAP1, STING1, RNF41, IGHV4-4, DNAH1, SIRT4, BRPF1, SRM, UNC119B, IL1B, CD109, MRPS14, CASP6, NME2, PNPO, IL37, E2F7, TAX1BP3, ADAMTS14, KIAA2013, MC1R,
NECAB3, GLTP, TFEC, PPP1R14A, ZNRD2, UBE2D3, ELP2, USF3, ST3GAL2, PPP2CA, SEMA6C, ILK, FRG1, LRGUK, KCNK3, IL26, EPB41L2, TCAF1, ZNF704, PKN1, PDIA4, CD4, EXOSC2, RRP15, UBA3,
YLPM1, CILK1, NCOA6, PKIG, CHMP7, MFN1, XRCC6, MAGI3, SEMA3D, DNAJB4, TAF9B, CDK7, ELP6, NAALADL1, RIOX2, HSF2, TINCR, AKAP17A, PPP6R3, TBC1D2, IFT43, WARS2, ZNF507, FIBCD1, GORAB,
STAP1, RBM42, ZMIZ1, DLD, UHRF2, CCDC85A, ZSCAN12, SCNN1G, SLC25A39, NREP, IFRD2, VAV3, MIA2, NPM2, ACVR1B, ADAMTSL5, MYCBPAP, MYBPC1, GPN1, SYCE3, CTLA4, SERPINE1, SMIM26, LRRC20, ZNF428,
OSBPL11, GCSH, INTS1, ACO2, PSMG1, FAM120B, ZNF114, SRRT, ABCA7, KIF2C, PARD3, DCK, XIRP2, TIGD2, BRF2, IKBKE, GRK5, DCTPP1, HDAC6, CLCA1, TNFSF8, SPPL3, SRRM2, GK, URGCP,
TNFRSF10D, ANXA5, FBLN2, CHKB-CPT1B, CARMIL1, CA11, GOLPH3, KLF6, C15orf40, TRAF3, EXD1, ARHGAP45, ACADS, COA6, TTC12, PEF1, ATP1B2, PPP3CB, TUBGCP3, IGHV3-11, PRP4K, GPN3, HEPH, VASN, BMS1,
PPWD1, PLEKHG6, CRTC3, SYCP1, GRWD1, TRAV22, RTL8A, MASTL, ZC3H12C, ERCC8, NIFK, PTPA, TMEM39A, SF1, KLHL11, CDH23, NPHP1, MPP7, SRSF7, RPA1, ZNF486, PJA2, KCTD6, SELENOT, GSTA4,
RPS27, RELCH, S100A11, DRG1, LDHB, USP7, DMD, AIG1, CNGA1, TRIM15, TTC32, XPR1, RBM38, IL12RB1, INSM2, ZMYND8, MCUR1, CITED4, COL19A1, RNF183, PDGFC, ABCA3, CMC1, RPS3A, ST3GAL4,
B3GALNT1, BAHCC1, JRKL, BRD7, NF1, CBR1, EMC10, RSRC2, ZNF625-ZNF20, SEC23B, MED7, HPS5, NSMCE4A, PDK3, FUOM, DLX6, DST, CKAP2L, GPC5, UNC45A, KCNJ6, TMEM50A, YPEL5, PXK, SPR,
IL13RA1, POLR2L, PIF1, EPM2A, ORAI1, TBC1D14, MYCN, ERBB2, KIAA0753, DOHH, PTCRA, ABCD1, LRRC3C, TRPC1, ZNF26, U2SURP, FTCDNL1, GRAMD4, POLR1E, EYA2, CHSY1, ACP6, DUSP4, USF2, PITX2,
CHTF18, MCIDAS, WDR31, TPD52L1, CIMIP5, STRADA, RPGR, UTS2B, FZD8, MYNN, XRRA1, LRP12, ERCC6, SCAF11, ATPAF2, SLC49A3, ZNF304, VEZT, ERO1B, TESK2, ATP6V1E2, ANO8, ENKUR, HOPX, NUDT2,
DAPK2, RBM17, LIAS, UBR3, SMARCE1, AK6, UROS, PAIP2B, MTFR1, GATA4, ALG5, SNX5, IGLV3-25, PCDHGA8, RPL3L, PLEKHA6, SEC22A, TRAP1, FOXN3, GNG2, UBB, KIAA1191, GOLT1B, INTS6L, EMC7,
NRAS, ZMYND10, ODAD4, SARDH, SYCP2, RHOC, METTL21A, MORF4L1, FBXW4, ZNF585B, RPRD1A, HMGXB3, FN3KRP, ZNF284, BZW1, HYPK, ZMAT3, TSGA13, TAF1B, IQSEC1, NDUFA10, ADCYAP1, CCNT1, TWF1, PSMD4,
PWWP2A, TRGV1, ANKDD1A, MRPL40, TOMM22, LAYN, RNASE11, TBX6, SNRPB, STX18, RNF43, TUBGCP2, CDC25A, MRI1, ZEB2, HYLS1, SLMAP, PEPD, DSCC1, ARFGEF2, POLR1F, MBOAT2, PPM1B, OLFM2, MAP3K13,
GLIPR2, FLOT2, NDUFB6, C1orf216, OSBPL9, NRXN1, ZNHIT3, GALNT11, BTBD6, RADX, IQGAP3, PIN1, CDK18, SARM1, PILRA, ADH5, ASXL2, STAB1, BICDL1, TFG, PHPT1, DOP1A, ZNF749, DYNC1LI2, NUBPL,
TBC1D5, HSD17B6, DALRD3, PRORP, MYO15A, IWS1, SART3, ELF4, VPREB1, BMP2K, OTUB2, GOLGA5, MOB3B, CHMP4A, POFUT4, SENP6, PPIL2, FAM234B, KANTR, VTI1A, LONRF1, ZBTB24, MNAT1, RNF11, SPC25,
MDH2, GMEB1, RSF1, ZNF354C, KTI12, TRAJ30, HNMT, RNF215, IGLV1-47, MLLT3, GPAT4, ISM1, RRP1B, KLK1, RSPH6A, ETFB, GPR65, MEIOC, CABYR, CDIN1, SPRTN, SRRM1, ZGRF1, PGRMC1, EIF3F,
LYPLA1, HMX3, IKZF3, ZNF577, HILPDA, CLEC10A, TMEM256, RAD51AP2, MLH1, EEPD1, USP46, C15orf62, OLFML3, KIAA0232, ERCC2, CNOT6L, FGF8, A1BG, DCTN5, DDX59, ZNF324, FAM131A, NMNAT3, PTCH2, VPS13A,
PPP1R37, ARHGEF25, HOMER3, RAPGEF3, USP16, SDR42E1, RCHY1, SORBS1, GUSB, EXOC3L4, HRH4, ITPRIP, CMTM1, DBF4B, GABRA6, VCL, KCTD9, MAPK6, GPRC5B, SIPA1L3, TET3, RAMP2, SETD3, AXIN2, SRSF1,
ZNF180, SDE2, KCTD13, MUC15, MRPL38, SYNRG, EXT2, MPG, PFN3, DEPDC1, SEC31A, RAP1B, MRPS25, MMD, RBMX, GEMIN5, CEP128, TAFAZZIN, OVCA2, ARMCX6, MSL3, ZNF74, PIGF, NPAS1, ZNF781,
GPNMB, FXYD2, CDKN2A, FAM131C, POM121, IL1R1, TSC2, ABCA4, ARID1A, PCSK1, UHRF1, UTP6, TIMM17A, SYS1-DBNDD2, PALD1, PRDM16, EXT1, STARD4, CCDC9B, ST6GALNAC6, SENP7, BTD, GSAP, ZNF423, RNF14,
GPX5, LRFN4, TRAV6, FCGRT, MRPS31, TNFRSF18, FBXO8, TGDS, ADGRV1, ERCC4, VCP, RAB37, YIF1A, LRRC31, ITGAX, RNF187, PRPF31, CEP44, AMPD3, ROR2, THAP8, POLR2J3, TIMM44, ZNF2, SLC1A3,
DTL, CEP97, SMCHD1, P3H4, DNPH1, KLF14, UBE2Q2, ALG12, MLANA, MT-CO2, STARD13, SCN2B, TRAV23DV6, PPP1CA, CFAP65, HSPB6, PPP2R5C, LPP, RAB4B, JUN, PDK2, ABCC1, AQP11, DUSP18, HCLS1,
SDCCAG8, ANKRD63, CLEC2L, DENND4B, PJA1, ERFE, PCED1A, LGALS3BP, THAP11, ALG1L1P, SLC1A7, ZNF639, ZNF467, DVL2, IRF9, CELF5, SEPHS1, SNX24, ZNF852, LY6K, CD72, CEP57L1, ARL10, BPI, AASDHPPT,
NCKIPSD, BARX1, UBXN8, NABP1, CPOX, UCK1, NETO1, NUP210L, PPIL1, OSCAR, MINPP1, ZNHIT1, TMEM132B, CFAP70, WDR19, RNF144B, UBA1, CEP72, ASDURF, ADAMTS19, MKRN1, TUT7, TSC22D3, DNAAF1, ADCY9,
PHKA1, LAMA5, NDST2, ECT2, IPO5, FZD6, PSMD2, S100A2, MMP2, WASHC3, SYNJ1, LHX4, HSPB9, COPS8, KCNK9, RNF185, REPS1, PPFIBP2, TIGD6, CASK, AHCTF1, TOP3B, TTC8, APOBR, ATP6AP2,
RABIF, OTX2, IGF1R, TMCC2, MAP1A, POLQ, CARNMT1, ARHGAP4, CDADC1, TBL1X, KIRREL2, CNOT8, ENTPD5, FKBP2, BSX, LZTFL1, TMEM92, ZSCAN23, YBX1, MED6, TAGAP, SCAP, PPM1F, FCER1G, KIF5C,
CCNJ, UBE2E3, MEAK7, CTDSP2, ADRB1, CATSPERD, TMEM41A, PUF60, CD101, NOS1AP, AJM1, CCND3, ZBTB7C, RTL10, ZKSCAN8, SIDT2, ACTR3C, LRRC24, HES4, RAB39B, TOMM20, CCAR1, TIMM29, HSP90AA1, CACNA1A,
ADAM11, LRRC53, SSR1, CEP135, PINLYP, EEF1G, PRSS57, ZNF487, TBATA, SS18L1, POGLUT1, APOBEC3H, DOCK3, NIBAN1, HSD11B2, NIPSNAP3B, TPP1, BRD3, ALDOC, RPS6KA3, METTL18, KCNE3, PLEKHG7, NDUFAF1, TMEM158,
FBXL9P, ARK2C, APBB1IP, EFNA1, RSBN1, POLE2, FOSB, RAB11FIP3, ACRV1, MFGE8, REPS2, TLR6, CRPPA, DUS1L, C6orf118, TZMP1, SLC1A1, H2AC6, TTC17, LGALS12, MED13, SLC18B1, C20orf203, BEX1, MIF,
ZNF226, UNK, NOTCH1, GAA, NOM1, SLC26A2, NXPE3, EHD3, HEXB, MEI1, RGS18, FAM20C, ADAM8, KCTD11, CD244, SLC35A5, SMIM1, AKAP19, SOCS1, TGOLN2, SFMBT2, GPATCH2L, POU2AF1, FBXW8, GAPVD1,
TOR1AIP1, KIAA0319, RPL36AL, BBX, PRR7, OVOL1, MAP3K10, QDPR, CRAMP1, ZC3H4, FNTA, UNC119, MYH10, CEP126, ZNF668, ZNF33B, CCDC91, LITAFD, TMEM60, NFE2, BLM, FOXJ3, ACOT9, SLC27A6, ANKRD20A3P,
SRSF6, SHANK1, MCM10, AKAP3, ARL8A, KLC4, MRPL55, TSEN54, U2AF1, C1orf74, SCN11A, GPR132, ZNF497, ATP5F1EP2, TPST2, INPP5K, GLDN, SLC25A38, ZNF264, MBNL1, PPDPF, PPAT, LGALS9, ANKMY1, SCYGR1,
FICD, SLC44A2, XPNPEP1, GABARAPL2, NOP58, SMARCAD1, ABCA13, CYTIP, NUDT6, TOMM40L, G2E3, COX20, GPR162, SLBP, GAS2, WDFY1, SETD5, ZDHHC23, LSM2, LPCAT3, TRIM71, JAM2, CSAD, UBXN4, EFEMP2,
MRM2, RETNLB, ZNF202, DCN, FAM216A, NKX2-2, APOL6, SKIL, CFB, STX1B, EXOSC5, SH2B1, NPDC1, NET1, TVP23C, CNPY3, CYTH1, ZNF552, CCNQ, STAT5B, LRCH3, FARSA, INTS9, CORO1A, PSMA6,
STK26, CFAP263, HNF4G, BTLA, AFMID, PPP6R2, SPATA1, CXXC1, EPHA5, CYP19A1, NDUFB1, TYW1B, RHEX, SHOX2, SPTLC3, C7orf57, MAGEA12, FBXO17, LIPE, H2BC11, ZNF827, CSNK1G1, ZNF444, ETFRF1, OLIG3,
ELAPOR2, FERRY3, RALGDS, MICAL1, PCNX2, KCTD4, DYNC1H1, ZNF793, ABHD12, NIPAL1, SLC25A33, ZDHHC14, SRP9, CATSPERZ, DSP, PHACTR1, CCDC112, SLC25A17, CAND2, ABLIM1, SLC44A3, C2orf81, CYP20A1, SPATA32, RGS5,
SLC48A1, SLC25A40, SP110, USE1, COQ4, TSLP, CFAP69, PPFIA1, CTU1, LDHC, BUD31, TUBE1, LIMD1, ZSWIM2, EIF5B, KCTD16, SPAG16, L3MBTL1, SRI, SNX13, CPNE4, CHCHD2, ARAF, FSCN1, PEX1,
NSL1, FRA10AC1, KCNMA1, LCOR, WDR55, DNMBP, MTCL3, FAU, CLEC4G, MTHFD1, TACC3, OTUD6B, PTPDC1, H2BC4, CTC1, RHBDL1, DHX9, CCND2, SLC35A3, GTPBP8, KDELR1, ABHD17B, NFKBIB, PTRHD1, RILPL1,
HDHD5, IL32, YWHAZ, KLHL27, TRBV7-4, TGM2, CEACAM7, ARF1, TMEM156, SFPQ, ZNRF2, CDC14A, L3MBTL4, SRGAP1, KIFBP, FAM174C, SLIT1, TUBA1B, NIBAN3, SLC43A1, SIL1, HNRNPC, SYVN1, HBS1L, OGFOD2,
MAB21L3, XYLB, NUP88, SEMA7A, PPP2CB, EDF1, POLR2J, PLEKHA5, PPP1R35, ACSF2, ADAP2, AUH, SNURF, DOK7, EVI2A, GFI1B, SFT2D3, ZBTB43, CCDC183, SANBR, TLCD1, ERVK3-1, ARHGEF17, RFC1, USP6NL,
POPDC1, YWHAE, DYNLL2, MTMR7, AP3M2, SPAG9, EPCAM, NPTN, ROBO3, PLEC, NIPBL, GDPD2, ELAC2, SELENON, MRTFB, GALP, SPRYD4, C12orf60, BIN1, MAML3, AK9, THOC1, EEF1AKMT4, TOMM70, TIGAR,
ADAT2, DDX11, TSNAX, DDX17, ABLIM3, GTF3C1, TUBAL3, NCBP3, POC5, NOL4L, ARIH2, KIF9, PLEKHG4B, WDR43, CCDC39, DCAF13, TBC1D16, MAP2K3, RNF141, KDM6B, TRIM44, ETV2, DKC1, PAPSS1, OGG1,
CYGB, IL23R, ITM2C, CLDN10, RPAP2, SLC27A4, SF3B1, TBXAS1, FAM86B1, PIGW, PATJ, RPL17, ZMAT1, RPUSD3, THUMPD3, PTRH2, TAX1BP1, KLRG1, HECTD3, HACD1, PLCD4, MTHFD2L, CCDC59, ZNF566, FCSK,
SLC35F5, TRAJ5, TRAJ45, RAB5B, ARVCF, DCTN6, SPATA13, RPS21, LRATD2, ACSL4, CERKL, CYP2W1, ANKLE2, TONSL, PAGE1, LKAAEAR1, GNG8, CBFA2T2, CCNT2, PITPNA, BST2, BIN3, PYCARD, NQO1, NKIRAS2,
GSKIP, SFMBT1, KHK, SIPA1L2, ADGRL1, FGR, BRCA1, FSTL3, ESR2, SNTB1, ITGA1, C3orf52, TKTL1, RPA2, CYSRT1, FAR1, KIAA1586, ZHX3, CTR9, THAP3, GFAP, COBLL1, DMAC2, NOMO1, ADAP1,
ZNF451, AKIRIN2, MGST1, GIMAP1-GIMAP5, PHB1, PCGF2, DZANK1, HEATR6, AMZ2, MAZ, IL5, RANBP1, SLC38A10, IQCH, RAB23, BHLHA9, RPL7, CD70, DDX5, ABHD18, HP1BP3, PLAG1, ADAMTS9, MXD4, KCNMB4

Transcription factor: MYB (MYB proto-oncogene, transcription factor)
